microcephaly-micromelia syndrome
Homo sapiens, GenCC gene-disease validity submissions

Identifier: MONDO:0009619

Genes (1):
- DONSON (DNA replication fork stabilization factor DONSON): strong (autosomal recessive, PanelApp Australia) PMID:28191891 PMID:28630177; supportive (autosomal recessive, Orphanet) PMID:28191891 PMID:28630177
